# LUBAC complex

Organism: Rattus norvegicus
Source: Gene Ontology annotations
Aspect: cellular component
Evidence codes: IBA biological aspect of ancestor; IEA electronic annotation; ISO sequence orthology; ISS sequence or structural similarity

A ubiquitin ligase complex that catalyzes linear head-to-tail polyubiquitin conjugation on its targets. In human the complex consists of RBCK1, RNF31 and SHARPIN, and has an MW of approximately 600 kDa, suggesting a heteromultimeric assembly of its subunits. LUBAC stands for Linear Ubiquitin Chain Assembly Complex.

Genes annotated directly (4):
- Otulin (OTU deubiquitinase with linear linkage specificity): part of, ISO
- Rbck1 (RANBP2-type and C3HC4-type zinc finger containing 1): part of, ISS; IBA; ISO
- Rnf31 (ring finger protein 31): part of, IEA; ISO
- Sharpin (SHANK-associated RH domain interactor): part of, ISS; IBA; ISO

Identifier: GO:0071797
Parent terms: is a ubiquitin ligase complex
